Organism: Caenorhabditis elegans
Source: WormEnrichr library Anatomy AutoRIF
Set type: genes linked to the term through PubMed papers that mention both

Genes (9):
dpy-20 flp-8 mbr-1 mod-1 rol-6 sax-7 ser-1 snf-11 unc-86

Set: head ganglion
